# AC104698.1

Organism: Homo sapiens
Source: miEAA, NPInter mature

microRNAs (2):
hsa-miR-382-5p, hsa-miR-377-3p
